GO term: GAIT complex
Species: Macaca mulatta
Database: Gene Ontology annotations
Description: A protein complex which mediates interferon-gamma-induced transcript-selective translation inhibition in inflammation processes. The complex binds to stem loop-containing GAIT elements in the 3'-UTR of diverse inflammatory mRNAs and suppresses their translation by blocking the recruitment of the 43S ribosomal complex to m7G cap-bound eIF4G. In humans it includes RPL13A, EPRS, SYNCRIP and GAPDH; mouse complexes lack SYNCRIP.
Identifier: GO:0097452
Synonyms: gamma interferon-activated inhibitor of translation complex; IFN-gamma-activated inhibitor of translation complex
Parent terms: is a protein-containing complex
Aspect: cellular component
Evidence codes: IEA electronic annotation

Genes annotated directly (3):
- EPRS1 (glutamyl-prolyl-tRNA synthetase 1): part of, IEA
- GAPDH (glyceraldehyde-3-phosphate dehydrogenase): part of, IEA
- SYNCRIP (synaptotagmin binding cytoplasmic RNA interacting protein): part of, IEA
